# (R)-carnitine transport

Organism: Mus musculus
Source: Gene Ontology annotations
Aspect: biological process
Evidence codes: IDA direct assay; ISO sequence orthology

The directed movement of a (R)-carnitine into, out of or within a cell, or between cells, by means of some agent such as a transporter or pore.

Genes annotated directly (2):
- Slc22a21 (solute carrier family 22 (organic cation transporter), member 21): involved in, ISO
- Slc22a5 (solute carrier family 22 (organic cation transporter), member 5): involved in, IDA (occurs in apical plasma membrane; occurs in colon epithelial cell) PMID:20722056; ISO

Further genes annotated to more specific terms (2):
Slc22a1 Slc6a14

Identifier: GO:1900749
Synonyms: (3R)-3-hydroxy-4-(trimethylammonio)butanoate transport; L-Carnitine transport
Parent terms: is a carnitine transport
Child terms with annotated genes: (R)-carnitine transmembrane transport (4)
